GO term: glutamine synthetase activity
Species: Sus scrofa
Database: Gene Ontology annotations
Description: Catalysis of the reaction: ATP + L-glutamate + NH4+ = ADP + H+ + L-glutamine + phosphate.
Identifier: GO:0004356
Synonyms: glutamate-ammonia ligase activity
Parent terms: is a ammonia ligase activity
Aspect: molecular function
Evidence codes: IBA biological aspect of ancestor; IEA electronic annotation; ISS sequence or structural similarity

Genes annotated directly (2):
- A0A8W4FIF9: enables, IEA; IBA
- GLUL (glutamate-ammonia ligase): enables, IEA; IBA; ISS

Shown not to apply (1):
- LGSN (lengsin, lens protein with glutamine synthetase domain): enables, IBA
